# Hnf1a (HNF1 homeobox A) (part 3 of 4)

Organism: Mus musculus
Source: TFLink, small- and large-scale evidence

Targets, continued:
Stx2, Sgo2b, Mfng, Elane, Bloc1s2, U2af1l4, Trmt2b, Cyp4v3, Rgs16, Stk11, Nup210, Tie1, Zng1, Pgpep1l, Ccdc71, Pcdha5, Mrps24, Trim63, Kdm4c, Phpt1, Btg2, Nelfcd, Bmp2, H1f3, Slc26a11,
Slc12a5, Plekha1, Xpo7, Oaf, Fxyd3, Pgap4, Neurl2, Ddx27, Eps8l1, 9130008F23Rik, Bag3, Ak6, Ptchd1as, Dusp3, Nfkb2, Mpv17l2, Gpatch2l, Cadm1, Adam30, Atp1a4, Cwc15, Cep83, Mrps14, Nudt16, Med13,
Smap2, Sec22c, Luc7l2, Hmg20b, Cdsn, Acat2, Utp14a, Dhx35, Iqgap2, Dennd2d, Ythdf1, Ccne1, Marchf5, Il2ra, Gm21992, Phactr2, Ghitm, Hnrnpa0, Pwp1, Grip2, Qsox2, Ndufc1, Prpf38a, Wnt7a, Phldb3,
Exph5, Etfb, Iqcg, Igsf1, Per2, Xab2, G3bp2, Ccser1, Tstd3, Pmm1, Cald1, Arid3c, Tpcn2, Erich1, Tomm40l, Atg9b, Gm10663, Penk, Slc26a6, Oaz1, Tsnax, Chmp1a, Ubc, Prr36, Fzd4,
Tmem94, P2ry1, Nhsl2, Spem1, Panx2, Kif26b, Dock9, Atg12, Rasgrp2, Foxm1, Ahdc1, Snrnp27, Lyrm2, Msh2, Stk38, Mpc2, Hipk1, Bcat1, Araf, Smarca5, Smad2, Dmc1, Trmt112, Kcne3, Zfp592,
Phyhd1, Bard1, Cdv3, Hprt1, Gm21974, Nap1l1, Mkrn2os, Ints4, Wbp4, Ppara, Rxylt1, Faf2, Spats1, Creb3, Enoph1, Lix1l, Pcdha4b, Rbm43, Rpap1, Thra, Gfra3, Cfap210, Hhip, Ttc7, Fibcd1,
Zfp58, Sfxn4, Tprkb, Cnot3, Sh3rf3, Epg5, Prkab2, Cyp27b1, Elavl3, Hmgcs1, Naf1, Polr2e, Rpl27a, Pipox, Irf6, Phtf2, Adgrb3, Ppp2r5a, Tmem219, Spint2, Dhdh, Tmod4, Mettl15, Nf1, Tesk2,
Padi4, Ctsc, Ercc6l2, Dynll1, Ubqln1, Arap1, Cspg4, Tada3, Pcca, Cpt1a, Mthfsd, Man2a1, Slc37a2, Eif2s1, Rcvrn, Atp6v0b, Larp1b, Socs4, Rnf40, Sergef, Ppp1r1b, Mios, Skor2, Tfg, Tpd52,
Prkcb, Trp53rkb, Slc38a12, Esrra, Nhlrc2, Rhobtb1, Slc16a11, Rnf185, Dmd, Zfc3h1, Hdac6, Mtnr1a, Azin2, Fnip2, Dnai7, Ednrb, Gm28778, Loxl3, Nfatc2, Pebp1, Barx1, Stbd1, Srrm2, Ass1, Mta3,
Ndufs7, Ccdc28a, Appbp2, 4930522L14Rik, Bpifb3, Sbspon, Dars1, Ppfia1, Gprin3, Pcna, Rpn2, Luzp1, Ndufb10, Qdpr, Mex3b, Taf7l2, 4933406P04Rik, Gprasp1, Cbarp, Senp3, Crebrf, Gnaz, Atp1b4, Sp3, Ift122,
Rpl32, Slc24a2, Itsn1, Mlycd, Spast, Gucy2e, Gorasp2, Nme6, Gm10190, Exog, Ppp1r37, Grhl3, Lamb3, Pi4ka, Dmac1, Phkb, Bri3, Aldh7a1, Taf7l, Lkaaear1, Grin2c, Inpp5e, Nudt4, Mbd3, Sbno2,
Rps15, Dnmt3a, Exoc6b, H2-DMb2, Gm42791, Prdm11, Gbp10, Comp, Phkg2, Snrpd2, Hdlbp, Pomc, Plod1, Lmbrd2, Fam227b, Adat3, Dmrt3, Asb6, Or51b4, Golm1, Gripap1, Atp5mc2, Abca14, Atp9a, Rbms3,
Calm3, Trav15n-1, Kcnj3, Npff, Ccnjl, Disp2, Gbgt1, Il18r1, Jkamp, Paip2, Smad5, Eif2ak1, Nav2, Igsf11, Pcnx2, Mrpl20, Umad1, Lrp4, Unc13a, Bmp4, Klhl9, Mtbp, Tspan6, Kcng1, Il1rap,
Tox4, Rab39a, Septin4, Ift57, Itpkb, Themis2, Arrb2, Id4, Slc13a5, Batf2, Rpp40, Zfp688, Iqsec3, Ocln, Pak1, Muc5b, Ppp1r13l, Anxa11, Zc3h7a, AB124611, Jag1, Gnmt, 4933427D14Rik, Cd164, Hdac10,
Arel1, Gss, Disp1, Erc2, Fam13b, Dsg2, Uhrf1, Casp7, Kcng3, Trim66, Lmbrd1, Card14, Arfrp1, Csrnp3, Mrpl10, Egfem1, Crebl2, Col24a1, Caap1, Parp4, Scn2a, Hsd17b4, Mast3, Alkbh3, Slc7a8,
Hspa1a, Glt8d2, Rbm17, Fbxl19, Rpusd1, Gart, 9230106D20Rik, A730015C16Rik, Alox12, Naxe, Ppp1r2, Gm10762, Yif1b, Rpusd4, Tbc1d14, Poll, Septin5, Pnpla6, Cdk2ap1, Irf2bp1, P2rx1, Tmem169, Med14, Ssc5d, Pdlim3,
Zfp663, Slc6a19, Myo1b, Tcte2, Pax4, Col5a1, Cpsf2, Defb28, Pradc1, Ubfd1, Sorcs1, Mfsd6l, Foxq1, Rps28, Oscp1, Pcdhga9, Prf1, Tom1l2, Lrif1, Ugcg, Yju2b, Rfwd3, Amotl1, Ccm2l, Nol6,
Trpc5, Usp35, Gata5, Brd10, Cnksr2, Tas1r1, Gab3, Kdm6a, Ca9, St3gal5, Egfr, Nudt3, Zbtb48, Elovl5, Sp4, Vps11, Numa1, Lins1, Coch, Cacna1g, Insig1, Gm49342, Tm7sf2, Pabpc4l, Extl2,
Kif19a, Shisal1, Zbtb18, Zfp148, Nt5c3b, 4930558K02Rik, P2rx7, Prmt5, Bcl11b, Niban2, Zfp853, Serpinc1, Shq1, Clxn, Nop14, Nufip1, Foxh1, Uba1, Memo1, Cacng7, Oprk1, Mrm2, Brd7, Pax9, Hebp1,
Klre1, Gm26938, Zzz3, Copa, Slc25a16, Pias4, Mras, Fgd6, Cd59b, Marchf1, Synpo2, Myl12a, Zfp764l1, Rab11fip5, Gbx1, Rplp2, Ankrd39, Dock10, Pkd1l2, Catsperz, Gpr101, Gm10392, Lgals1, Sema4f, Sypl2,
Mis18bp1, Filip1l, Stx1b, Pisd, Tnfrsf23, Polr3e, Cct7, H6pd, Atn1, Utp11, Zfp146, Rnft1, Traj7, Arhgap29, Kcna2, Fiz1, Wiz, Spin2e, Tmf1, Snip1, Trim59, Bivm, Spata16, Coq7, Klhdc3,
Sema3b, Agap1, Kcnk13, Hoxb13, Aff1, Zc3hav1l, Nbr1, Nol11, Ier3ip1, Ube2k, Sstr4, Dmgdh, Afg2a, Ttll1, Bpi, Zfand5, Igfbp1, Gatb, Lrrc10, Spata13, Nrxn3, Stradb, Them7, B3galnt2, Zfp672,
Igfbp6, Hint3, Rtp2, Zfp235, Tmem144, Fbxl14, Zfp207, Hfe, Znhit6, Lmo3, Arhgap20, Abca17, Psme4, Zmiz2, Plppr1, Mgarp, Tcf7, Usp25, Bcl2l12, Vtn, Becn1, Kif5b, Surf2, Phactr1, Acsbg1,
Spaca6, Immp2l, Gpd1l, Sord, Ppp4r3b, Pxylp1, Stxbp3, Dzip1l, Ogfod2, Pdcd6ip, Bltp1, Ddx19b, Chkb, Mrpl48, Slc38a3, Epb41l4a, Tpk1, Sfi1, Cops7b, Pgam5, Atp4b, Zmynd10, Gjc1, Chd5, BC034090,
P4ha3, Tcfl5, Mylk, Ccz1, Mbtd1, Rnf43, Il12a, Epor, Isl1, Pcm1, 9030612E09Rik, Rbm25, Plekhb1, Ccna1, Kctd12, Acat3, Mmut, Tmem235, Krtap5-1, B4galnt4, Clec4f, Actr1b, Sin3a, Gpr135, Sec14l1,
Cops4, Gramd1b, Fam236e, Ecscr, Fbxo47, Hcrtr1, Slc39a6, Gper1, Fbh1, Mob1a, Zglp1, B3galt5, Epb41, Clcn7, Tmem126a, Pigf, Ash2l, Agl, Krt222, Hsd3b7, Wapl, Slc44a4, Gsg1l2, Cdc42ep4, Nab2,
Abhd8, Gspt2, Cpa2, Txndc16, Zbtb16, Bhlhe40, Actr3b, Atp8b1, Foxn3, Itgb8, Cdk18, Esrp1, Rab12, St8sia3, Snap47, Carmil1, Ankrd23, Six4, Eif3b, Clcf1, Bzw1, Lhb, Msh6, Dhrs7, Spsb3,
Slc39a13, Flywch1, Gcat, Cox8c, Gm27021, Stk36, Pdk3, Fnbp4, Heatr1, Tor1a, Fen1, Mov10, Ccdc146, Grk4, Otop1, Rarg, Hmox2, Hnrnpd, Atg5, Anks6, Rnf7, Otud6b, Atp23, Guca2a, Atf7ip2,
Ccdc167, Scn4a, Vash2, Tcf19, Camkmt, Ids, Ctxnd1, Capn10, Arhgap6, Dus2, Sema4c, Fxr1, Zic4, Sgms1, Kbtbd11, Nwd1, Ankrd27, Bcorl1, Rab20, Rrp15, Dzip3, Bhlha9, Esam, Zdhhc3, Tmem121b,
Rrp8, Klf16, Nbas, Fndc3a, A830005F24Rik, Rnf208, Fbxo28, Oard1, Kcnh6, Zfp213, Ttc19, Klrg2, Fez1, Xndc1, Unc80, Gm3411, Sstr2, Armc7, Scarb2, Sephs1, Foxc1, Fnbp1, Ubap2, Pef1, Stim1,
Ubn2, Hmgn3, Zfp169, Slain1, Zfp384, Dnttip1, Ankrd45, Cyp4f18, Cenpl, Zfp428, Tcf7l2, Deaf1, Padi6, Bola3, Pnmt, Pcdh17, Cast, Magohb, Mpl, Luzp2, Dennd6b, Prss44, Ethe1, Pamr1, Ppm1g,
Lats1, Zdhhc9, Chic2, C1qtnf6, Mgat1, Mtmr14, Cops3, Zfp938, Eps15, Ccdc137, Rxrg, Ilf2, Ap3m1, Creld1, Oprd1, Emc3, Zdhhc17, Bcr, Cc2d1b, Zfp763, Crk, Dok3, Tatdn2, Fam107a, Idua,
Axl, Myocd, Tsn, Ergic1, Trnp1, Eapp, Cntnap2, Jmy, Man1b1, Akr1a1, Tapbp, Nkx6-2, C1qtnf1, Dcaf7, Nadsyn1, Sec14l2, Zfp706, Cmtm2a, Tm2d3, Zfp446, Zbtb17, Srgap1, Vopp1, Casd1, Tmem168,
Chrnb4, Zfhx4, Ppp1r12a, Trim3, Dpp8, Mast2, Pank4, Itpr3, Trmt10b, Cdan1, Ythdf3, Fbxo48, Dcaf1, Cpt2, Zscan10, Spcs2, Zcchc4, Ing2, Usp37, Sv2c, Nat8f4, Hsd17b2, Commd4, Ddx56, Slc66a3,
Ndufb8, Amdhd1, Elapor1, Mttp, Kazald1, Bnip1, Nrn1l, Nsd3, Slc6a3, Ctsll3, Trim25, Kifc3, Dcaf5, St6galnac6, Hcar1, Kctd6, Cyp26a1, Zfp518b, Sec31a, Hspb6, Ctr9, Crhr1, Msh3, Nkx2-3, Iffo1,
Dpf2, Tnni1, Arhgap11a, Lasp1, Ppp2r3d, Tacr2, Nxph3, Acot4, Aldoc, Zswim7, Atg9a, Zscan25, Snai1, Cdc40, Mmp23, Adgrg3, Slc6a6, Marchf8, Pyroxd1, Mtx2, Nr2f2, Ica1l, Rcan1, Mylk2, Glud1,
Chchd7, Hipk4, Cand1, Them4, Wwc1, Chp2, Prdx4, Diaph1, Slc15a1, Fam171b, Klhl20, Igf2bp3, Pxn, Gm10198, Mtor, Pofut1, Lyve1, Sri, Zfp37, Slc25a3, Kcnq4, Dcph1, Bend5, Bcl2l13, Slc25a1,
Mta1, Camk2b, Herpud1, Dkc1, Elmo3, Pex11a, Nlrx1, Naa16, Efr3a, Scmh1, Pgghg, Ndufb11, Syne3, Kmt5b, Gm5113, 1810049J17Rik, Zc3h12d, Cib2, Ryr2, Gng10, Enpp5, Ryk, Trmo, Dcun1d2, Aldh3a2,
Grin2d, Cd48, Thsd4, Retsat, Zfp821, Sec11c, Tmem179b, Ngef, Dnajc1, Mbd2, Rmi1, Angel2, Nme4, Lrrk1, Twnk, Gtf3c5, Stpg4, Rps21, Ca6, Tubb6, Chsy1, Zfp280d, Fam53a, Rab35, Trim44,
Mpnd, Mrpl15, Cfap70, Il15ra, Ndufb5, Slx4ip, Cops8, Skp1, Cimap2, Arf1, Slc66a1, Rab6b, Sfrp4, Slc22a5, Cetn3, Cops5, Sh3tc2, Gmfg, Cd200, Grid1, Ik, Emc4, Pdha1, Uchl5, Ptbp1,
Deptor, Mterf2, Pcbp4, Acp5, Onecut3, Iws1, Trhr2, Cdkl3, Ptgr2, Tdrd9, Slc25a28, 2610008E11Rik, Mall, Gli1, Zcchc17, Caly, Cd300lg, Hpgd, 9430015G10Rik, Sprtn, Trmu, Creg1, Ergic2, Ttc38, Gm10715,
Fam171a1, Slc35e3, Mief1, Pin4, Slc25a38, Lactb2, Dnaaf4, Polr3gl, Mmp17, Meioc, H2-Aa, Aff4, Col2a1, Esf1, Mpc1, Rhoh, Supt7l, Pdzrn3, Adss1, Vmac, Rfx3, Relch, Ywhag, Mrps30, Pet100,
Slc6a7, Echs1, Cdh4, Ahnak2, Efnb2, Eif3m, Cfap157, Cenpu, Fcmr, Mmp16, Tlcd1, Fgf3, Uqcc5, Myo5c, Lhfpl2, Fgf6, Cd101, Rab11fip4, Nrn1, Fbxo46, Dmrtb1, Vma12, Rragb, Card6, Pcnx4,
Ddx60, Tceal6, Col8a2, Sufu, Sema6a, Nr5a2, Ralgapa1, Kntc1, Tbc1d20, Rpl12, Tmed7, Cish, Dhx38, Donson, Limd2, Zfp513, Sae1, Rax, Nrdc, Nppb, Ocstamp, Mamdc2, Stx5a, Gpr17, Mapk4,
Ywhah, Fnbp1l, Plxna1, Repin1, Arhgef16, Zfp40, Mpv17, Slc2a5, Rpl13a, Lrriq3, Yipf5, Cpne8, Txndc12, Arl8b, Gpx3, Paqr8, Clk3, Dnajc5g, Mzt1, Nt5e, En1, Ppp1r3f, Gnptg, Ube2q2, Gdf10,
Psma2, Cela3b, A930002H24Rik, Ctla4, Rgs12, Chrna7, Faap20, Pon1, Zfp185, Akt1, Pxdn, Rragd, Slc33a1, Raly, Cxcr4, Lrpprc, Pde3b, Ddb1, S100pbp, Csnk2a2, Osbpl5, Lhpp, Haus1, Kcnc2, Scaf11,
Hs3st1, Ldlrad1, Klhl3, Smpd2, Gspt1, Bad, Zfp575, Wnt10b, Gm21961, Setd1b, Nsfl1c, Cachd1, Stim2, Cyhr1, Kctd3, Mc3r, Prep, Card10, Uevld, Ccdc177, Cldn15, Tsc22d3, Usp45, Mroh6, Cryl1,
Cutal, Clcc1, Nectin4, Fubp3, Gpr160, Mlxipl, Fkbp7, Cfap57, Pde6d, Rps2, Wbp1l, Ssh3, Skor1, Pigq, Fyb1, Aamdc, Hoxd1, Rerg, Dbx1, Faxc, Itga2, Egr4, Tpst2, Wipi2, Pik3r3,
Nfat5, Gmppa, Hoxa9, Kctd18, Tasor2, Prss21, Ms4a4d, Faf1, Nsun4, Pop4, Casp9, Matcap1, Traf4, Rgmb, Sdad1, Krtap12-22, Pgm3, Cdk12, Hsd17b7, Tnks2, Tatdn1, Stn1, Engase, Snrpb2, Ppp1r7,
Greb1l, Ptcd2, Commd9, Tgfbr2, Cog2, Cdk7, Set, Insyn1, Mgat2, Derl2, Sned1, Pdcl2, Dedd2, Nherf1, Srgn, Mal, Alkal2, Bicc1, Golgb1, Tap1, Rell2, Ramacl, Card11, Adgrd1, Rab37,
Map3k14, Setd6, Alpk3, Mtif2, Rtn4ip1, Acot8, Lpin2, Pgs1, Tll2, Cyth2, Oas1f, Sf3b4, Golga3, Krt7, Meox2, Snx10, Ghr, Brd2, Larp4b, Nid1, Rom1, Fh1, Exoc2, Myod1, Dnajc14,
Sema3g, Pitpnc1, Lgals3bp, Resf1, Rps19bp1, Mcrip1, Mms19, Gata3un, Sgce, Adcy7, Slc6a20a, Dync1i2, Ccdc85c, Fgf22, Ctnna1, Opa3, Slc39a10, Elf4, Myoz1, Sf1, Cmc4, Chrdl1, Sema3f, Cog1, 2310033P09Rik,
Cep57, Hp1bp3, Dbf4, Terb2, D630044L22Rik, Cdon, Ndrg4, Ankrd52, Iglon5, Mal2, Vrk1, Clpp, Cpne3, Ctdsp1, Rlbp1, Usp1, Gpbp1, Map6, Ccp110, Mat2a, Ankrd66, Zfp263, Cnih2, Nkd1, Fcgbp,
Hmx1, Emc10, Med22, Bin2, Crcp, Ankk1, Cdh15, Zfp696, Crebzf, Snrpc, Rrm2b, Snx3, Gm4553, Ccdc180, Trim16, Mrpl40, Sema4d, Blmh, Zbp1, Fam209, Tbcb, Rgs19, Nudcd2, Ankrd34b, Ppp1r9b,
Cpox, Mpz, Cypt12, Mtmr7, Map3k4, Haus8, Cyp8b1, Abcc1, Edrf1, Lcn6, Col13a1, Ephb6, Kcnj4, Ankrd17, Spcs3, Usp11, Tacr3, Cpsf1, Vipr1, Fam167a, Asb13, Fanca, Nek9, Pla2g2d, Dynlt2b,
Fermt2, Wbp1, Tox2, Pdik1l, Myrip, Fabp3, Pdcl, Nlrp6, Akr1b1, Smyd4, Shld2, Rbm10, Rab1a, Lrrc71, Tgds, Atraid, Cdkn3, Septin6, Trp53, Pde1c, Mrps16, Katnip, Dcaf13, Enkd1, Sh2d3c,
Nmt2, Cfap126, Grm4, Efnb3, Amer3, Prr16, Wdr90, Tpd52l2, Arhgap33, Adprs, Fer1l6, Gcsh, Nt5c1a, Cdc50b, Sstr3, Rprd1a, Tssc4, Pag1, Kdm4d, Hs3st6, Yjefn3, Mrgprf, Cd3g, Hgfac, Rnd3,
Atxn7l3b, Rab29, Csnk1g2, Ahnak, Tpgs2, B3glct, Crhbp, Ascl5, Pou6f2, Prelid2, Dars2, Far1, Ndufa8, Spred1, Gpat3, Pih1d2, AU040320, Rheb, Mars1, Gtf2a2, Tpsg1, Kctd15, Plaa, Lyrm7, Bcas3,
Tsen34, G430095P16Rik, Il10ra, Rnase6, Cryzl2, Scn1b, Sp100, Gla, Mettl27, Slc5a10, Galnt14, Nos1, Exosc10, Lman1, Unc45b, Lhfpl5, Cyba, Cdh7, Eif3h, Mdp1, Plce1, Rnf128, Srp14, Syt2, Pon3,
Hoxd9, Ift22, Abat, Krtap5-21, Prrt1, Zfp661, Col22a1, Cryba4, Gm10447, Tprn, Mbip, Dnah6, Glrx2, Cpne9, Xkr6, Cmas, Neil1, Ubtd2, Adgrb1, Oser1, Exoc3l2, Trmt10a, Iqgap3, Reep2, Ndufaf4,
Utp4, Kat6a, Rasip1, Gm10959, Rad51c, Xbp1, Ogg1, Banp, Eif6, Prss40, Bcl7b, Cyb561, Snx13, Ccdc106, Cptp, Rit1, Nbea, Spmip2, Inafm1, Lmntd1, Srxn1, Kif3b, Ccn2, Vwde, Eif2s3x,
9130230L23Rik, Gm15446, Rad21, Phc2, Rabl2, Stt3a, Bub3, Igtp, Elac2, Rreb1, Ppp1r11, Dbh, Fastkd1, Gtsf1, Kdm7a, Nucleolin, Gna11, Lct, Cep120, Rbpjl, Ptpn12, Abr, Tcn2, Mapk1ip1, Mix23,
Pik3r5, Zdhhc24, Cstb, Traj53, Psmg2, Egr1, Dnph1, Spag1, Scai, Eml4, Mif, Reps1, Enc1, Ttyh3, Cep135, Chst15, Npas4, Mdfic, Sec24b, Cntn2, Rad23a, Setd7, Hps5, Zdhhc16, Nabp1,
Washc4, Scarf2, Gpr108, Bdkrb1, Morc2b, Ldha, Kpna7, Slc16a2, Prorsd1, Eaf1, Btbd10, Cldn9, Tppp, Dnmt3b, Slc25a24, Dync2h1, Ncapg, Dmac2, Nefl, Myom2, Unc13c, Lrrc45, Tmx4, Primpol, Tac2,
Batf, H1f4, Gdpd1, Trip12, Aldoa, Ppp1r18, Cog4, Arhgap21, Rnf186, Sdhb, Rnf17, Rab7b, Slc26a5, Ap1m2, Ggact, Sumf1, Pla2g4e, Rad1, Cspp1, Twsg1, Prrc1, Atrx, Epha2, Ehmt2, Neurod1,
Dqx1, Fbxo8, N4bp2l1, Nab1, Stk11ip, Rilpl2, Cln8, Tcerg1l, Cntn5, Rpl7l1, Gm20532, Ccnd2, Cyfip2, Ptgis, Grm3, Kyat1, Haus4, Wap, Lmnb1, Eya3, Treh, Hs3st5, Ccl5, Spint1, Mapk6,
Cnksr3, Sbf1, Ramp1, Aass, Mutyh, Gm43517, Lrrc58, Tinf2, Rad9b, Pogk, Relb, Lemd2, Med21, Tc2n, Lbx2, Rtkn, Ppp1r35, Tfap4, Col14a1, Plgrkt, P2ry2, Lrrc42, Proca1, Cstf2, Map2k2,
Fam135a, Bphl, Arl13b, L3mbtl1, Lrrcc1, Cyp2a5, Zfp1006, Apoh, Ccdc57, Rpl36-ps4, Fam110a, Hip1, Gnb1, Bmpr2, Kbtbd8, Impa1, Epha1, Slc12a2, Ca2, Trpm2, Pappa2, Snrk, Ccdc59, Dap3, Cyb5a,
Pabpc4, Serac1, Park7, Fbf1, Rpl37, Tnpo1, Pbld2, Comt, Ubl4a, Setd2, Capn8, H3c2, Sult2a4, Drd2, Arhgap45, Cyp21a1, Oxt, Marchf11, Dtx4, Pak3, Trim52, Ptch1, Prpsap1, Cpsf4l, Cntd1,
Efna1, Myrf, Coro1c, Htr2c, Pole2, Ccdc85b, Smim24, Appl2, Prss39, Irf7, Rnf138, Pofut2, Grk3, Otud1, Gngt2, Tfdp1, St8sia6, Sumo3, Adhfe1, Fbxo27, Eme1, Actr1a, Frmd4a, Chd9, Sdhaf3,
Nufip2, Csnk2a1, Cnih3, Mettl24, Hlf, B3galnt1, Prpf18, Borcs6, Krt32, Fchsd2, Snca, Tra2b, Dctn6, Stam2, Snrnp25, Vps18, Matn1, Ctdspl2, Trav15d-1-dv6d-1, Qpctl, Cox5a, Pold3, Fkbp3, Kpna2, Polr3g,
Fmnl2, Lbh, Tfap2b, Prodh, Atg10, Supt20, Trim17, Pdzrn4, Dlx4, Oaz2, H2-Q1, Itch, Cadm4, Lta4h, Ube2v1, Rnf215, Rab14, Spmip8, Lmo4, Vipas39, Plscr3, Bltp3b, Alkbh8, Prrg3, Rasl2-9,
Bok, Zc3h12a, Ccdc47, Dctd, Ager, Supt4a, Gpc6, Cdc42bpg, Zfp760, Tcp11l1, Zfp385c, Nos3, Zfp385a, Epm2a, Styk1, Miga2, Gabrg3, Pde4dip, Leprot, Cgas, Vamp4, Evl, Zfp248, Pklr, Eif4g1,
Fcgr3, Lzts2, Adam15, Cidec, Zfp7, Rfx2, Ttl, Lims2, Dnajb11, Dohh, Cetn2, Rgl2, Hspa5, Aifm1, Ift25, Cep85l, Cab39l, Yipf6, Mmp28, Psen2, Gga3, Pitpnb, Epo, Zfp251, Satb1,
Rab8a, Bri3bp, Kcnip4, Tmem132b, Lrrc56, Magi3, Esyt2, Zkscan3, Gm10717, Plxnb2, Rlf, Slc25a10, Zfp503, Ppil3, Zscan2, Sertad2, Serpina3a, Bmp10, Fam76b, Gsg1l, Ca10, Hs3st4, Hmox1, Cabp2, Apex1,
Dhx37, Ddhd2, Trpd52l3, Gon4l, Noto, Bap1, Dmrta2, Fam187b, Hdhd2, Ift38, Sun1, Fcf1, Ep300, Stambpl1, Emp2, Lsm14a, Zfp219, Lonrf2, Rbm22, Itsn2, Mtarc1, Slc9a1, Acadl, Polr1b, Mapk8ip3,
B9d2, Hoxc4, Smad7, Zfand2b, Meis3, Fanci, Acacb, E2f1, Scly, Wdr48, Traf5, Rgs17, Prickle1, Plxdc1, Dop1a, Serf2, Dgcr6, Magi2, Cop1, Sfpq, Coil, Nfix, Mpst, Clcn3, Pcdh15,
Ccndbp1, Slc7a5, Evc2, Noa1, Gna13, Mt1, Medag, Flvcr2, Fbxo4, Ppdpf, Kcnb1, Golga7, Palm, Tmem18, Ears2, Slc35f5, Cxcl1, Ddx43, Zfp398, Tsc1, Fndc3b, Klk5, Kirrel3, Cep70, Tbata,
Gpn3, Pdia4, Ube2g1, Fndc1, Mtmr12, Ly75, Acyp1, Ciao1, Hpse, Sympk, Caprin2, Fbln1, Zfand2a, Emsy, Rnaseh2c, Pkia, Wbp2nl, Klf9, Stxbp6, Tubb5, Pgm5, Flvcr1, Smim7, Cox4i1, Sh2d4a,
Fra10ac1, Cgn, Rpusd3, Arf4, C2cd2, Rpl41, Taf1, Tmem80, Met, Rbm34, Zcchc2, Gdnf, Zfp266, Tmc8, Rbm6, Jtb, Pomgnt2, Lrriq1, Nicol1, Piwil2, Zfp637, Brms1, Dxo, Orc3, Nkapd1,
Invs, Cdk8, Ift27, Vat1l, C1d, Cfap77, Vps29, Insig2, Pced1b, Muc1, Selenoh, Abcc5, Prkdc, Tbc1d5, Tmem256, Mrpl38, Kbtbd3, Ctc1, Cacnb2, Pcbp1, Bcat2, Nova2, Slc30a5, Kdg4, Mfsd1,
Lcp1, Epn3, Esrrg, Zbtb5, Rps9, Cstad, Pth1r, Fam174c, Lca5, Gprasp2, Spty2d1, Adk, Pik3r2, Cnot6l, Rps6ka6, Tars2, Irgm2, Tspan33, Draxin, Asb10, Igkv4-61, Txndc17, Ctsl, Usp32, Hsdl2,
Psat1, Rac2, Slc6a11, Gorab, Fzd7, Phb1, Ptcd1, Akap11, 4833439L19Rik, Cox19, Krabd3, Arl6, Foxb2, Trim37, Ybx2, Psd2, Fancb, Zfp692, Daw1, Polr2l, Dnajc8, Prss48, Dag1, Aarsd1, Rassf6,
Zfp507, Kcnip1, Dnajc27, Vps35l, Tmem50b, Gnb3, Plcl2, Arnt2, E2f3, R3hdm2, Cacna1a, Tff2, Eif1b, Reck, Gm20683, Clcnka, Pin1, Fam229a, Fut1, Zbtb22, Dux, Nr2f6, Kctd21, Cabp7, Bspry,
Ube2j1, Foxl3, Acta1, Tfap2c, Fsip2l, Rho, Morf4l1, Bean1, Wdr37, Tcaf1, Epha7, Usp6nl, Lrrc40, Lat2, Nynrin, Maff, Abcg4, Pnpt1, Cpe, Gm43302, Olfm1, Cst12, Ankrd34a, Myo7a, Phospho2,
Trak2, Col11a1, Dek, Ercc2, U2af1, Afdn, Hcn4, Baiap2, Lfng, Rrn3, Ankrd16, Zscan20, Arg2, Ctnna3, Mesd, Mtfp1, Dynlrb1, Tspan11, L3hypdh, Gm28036, Prr14l, Pcgf6, Tiprl, Dtx3, Adgrg2,
Catsperd, Casp6, Stag2, Plpp1, Prpf19, Thyn1, Fgf8, Cldn23, Hspg2, Atp6v1h, Rrp9, Plekhm3, Cdkl1, Gldn, Dbn1, Bicd2, Wnt1, Lzts3, Pard6g, Tpx2, Golt1a, Erbb3, Gpr137c, Glb1, Zfp768,
Ifi44l, Golm2, Bckdha, Slc32a1, Nt5dc3, Fxn, Hamp2, Arl5a, Irak4, Abtb2, S100a11, Ildr1, Cd69, Arhgef1, Sf3a2, Usb1, Lamtor1, Arhgef37, Zfp426, Scd4, Cdk10, Hsf2, Il20rb, Rora, Sh3bp5,
Lmo7, Cct5, Dynll2, Zfpm1, Dock8, Mtch2, Sorbs3, Cyria, Foxp1, Pcf11, Rsrc2, Pabpc5, Ddx42, Nme7, Hoxa5, Ppargc1b, Ggt6, Pcif1, Stmn1, Crym, Pou5f1, Tmtc3, Brca1, Plin1, Arhgap22,
Siah1b, Sema3a, Scaf8, Wsb1, Slc14a2, Gtf3a, Enkur, Zfp87, Gm5901, Zkscan17, Pdss2, Tbccd1, Gm37388, Kazn, Ctcf, Tmem132a, H2-D1, Lhx9, Pcsk4, Rln3, Amer2, Slc35a2, Ankrd29, Tubg1, Dock11,
Vstm4, Tmem175, Klhdc7a, Ankrd13a, Scrib, Gadd45a, Elk1, Atp2c1, Acadvl, Rhobtb3, Fcor, Spdye4b, Ercc8, Myoz3, Slc35f4, Foxc2, Tspan32, Ptpn14, Grpel2, Abraxas1, Pabir1, Usp9x, Gfpt2, Elapor2, Siva1,
Akr1c19, Eeig1, Ttll9, Rasgef1b, Pnpla2, Mrpl23, Klhl28, Pacsin1, Cuedc2, Armcx4, Srp68, Esr1, Vegfb, Pabpc1, Msmp, Evc, Qars1, Ankhd1, Nuggc, Ccdc51, Rab11a, D630045J12Rik, Gm10428, Cfap53, Mfap3,
Eif3j1, Bid, Pdzd4, Prok2, 2210016L21Rik, Rab13, Acp4, Tob2, Tuft1, Rpl4, Ralb, Rfx4, Slc38a1, Prrx2, Ca5a, Nsun3, Hdgfl2, Nme8, Samd10, Ube4b, Rab9, Hbp1, Hk2, Ednra, Txndc11,
Pex11g, Arsb, Mapk1, Ccnf, Hspa4l, Rps18, Atp2b1, Slc1a4, Pde8b, Ptges, Rps13, Spg21, Scgn, Tnfaip2, Rpf1, Pfkfb4, Lima1, Samd4, Rbis, Tlk1, Gemin4, Wfdc1, Col25a1, Ddx20, Eya2,
Lifr, Psme3ip1, Kcns3, Ppme1, Mrpl33, Pja2, Ccar1, Ophn1, Smn1, Ly6g6c, Abcb1b, Zscan12, Spata1, Poglut3, Or52n4, Akap8l, Rp1l1, Trp53bp2, Eral1, Pigl, Ttll12, Txlng, Dcaf8, Rsph6a, Thbs1,
Lyz1, Tspan14, Marchf3, Mpig6b, Rbm15, Ncmap, Sfr1, Ccl24, Dhfr, Sox1, Crtc1, Rnf44, Nkiras2, Capn12, Arpc5l, Synpr, Trp53i11, Macrod2, Kctd13, Cep192, Dnajb6, Polr1a, Spink10, Shroom3, L3mbtl4,
Chchd1, Zfp521, Ccdc88c, Drd1, Camk2a, Ndufb9, Mta2, Zmat1, Rbm19, Il17c, Rmc1, Zfp607b, Rps27, A330017A19Rik, Zfp850, Ivd, Wdr83os, Ociad1, Adcyap1r1, Snapc4, Cubn, Slc28a3, Snx15, Snai2, Hells,
Prokr2, Add1, Plekhh1, Rspo1, Ncaph2, Zbtb44, Tomm5, Bin1, Zfp94, Adamts10, Tedc1, Sdr9c7, 6820408C15Rik, Trmt1l, Gm10837, Serpinb5, Snapc2, Npy2r, Mosmo, Lrr1, Paqr9, Gadd45g, Orc6, Ndrg2, Orc5,
Ski, Eif4enif1, Sigirr, Zbed4, Mapre1, Exoc1, Nod2, Ddhd1, Tmem130, Crocc, Dact3, Acox3, Slx1b, Bet1l, Zbtb32, Ahsg, Prkx, Drc8, Svil, Fmnl1, H2-Q10, Cadm3, Ctu2, Gtf3c3, Dop1b,
Cmtm1, Stard6, Slc4a4, Mroh8, Gm10153, Mtmr3, Lypd10, Slc43a3, Serbp1, Cfap299, Tmed6, Mtss2, Pla2g7, Ppfibp1, Selenot, Gm10941, Dhrs3, Zfp628, Arhgef28, Sik3, Pltp, Prrg2, Togaram1, Odad4, Exosc3,
Mettl1, Ints5, 2900026A02Rik, Ldb1, Trim65, Mnat1, Cnpy3, Rbfox3, Calml3, Npr2, Colec11, Txk, Actc1, Calb1, Dkk3, Ppp2ca, Ift56, Iffo2, Ppcs, Rhpn2, Osmr, 1810062G17Rik, Ccdc6, Nradd, Rps6kb1,
Adcy3, Bmp8a, Skap1, Mtap, Grb7, Tmem45b, Frmd5, Pdpr, Sars1, Zfp143, Tssk3, Ralgps2, Copb2, Usp19, Shox2, Lnpep, Mycbp2, Metrn, Celf2, Wnt10a, Ankrd10, Wdr62, Katnal2, Patj, Pcdhgc4,
Dmpk, Dnaja2, Cnbd2, Vps37c, Spata7, Lzic, Ube2q1, Flt3l, Nkain3, Mau2, Tbx21, Mas1, Numbl, Mat2b, Desi1, Coq5, Zfp385b, Adam11, St3gal3, Tm9sf1, Pspc1, Grb14, Dlx2, Celsr2, Adck1,
Krtap19-1, Spag16, Cers6, Ctf1, Zmat5, Terb1, Itga2b, Wtap, Gm29427, Ddx39a, Tcea2, Zfp180, Ghsr, Hacd4, Ppil4, Hnrnpm, Slc9b1, Sp9, Rnf182, Entrep3, Copg1, Neurl1a, Tecpr1, Mrpl36, Ccdc184,
Zfpl1, Zfp950, Zfp429, Ajuba, Rsph14, Hes5, Gpam, Ago3, C1qtnf2, Snx11, Zeb2, Mb, Arsa, Mctp2, Gm10271, Znrf1, Vps41, Slc44a1, Smim12, Tex30, Ddx24, Adam23, Nup37, Mybbp1a, Rps6ka3,
Fancd2os, Calhm2, Stk25, Rhob, Kctd9, Pik3r6, Pbrm1, Acad11, Emilin1, Lhx1, Scn4b, Polr1d, Rbm18, Psph, Kif3a, Glt28d2, Cdh11, Isoc2b, 7530416G11Rik, Lrfn3, Mier1, Mapk11, Adgrf1, Etfa, Ipo9,
Slc6a2, Prpf3, Lrrn1, Idh2, Rhebl1, Spsb1, Lrguk, Arhgef4, Nek11, Ankmy2, Gk5, Rchy1, Mex3c, Tmem184c, Tuba4a, Kif12, Exosc9, Wdr17, Elp5, Mrpl35, Wnt7b, Trip4, Sc5d, Dnttip2, Adam18,
Plxnb1, Slc35a1, Ctnnb1, Plcb4, Hspbp1, Tmem135, Vmn2r68, Ceacam20, Clptm1, Vps37b, Eogt, Anapc7, Stpg2, Leng8, Eci2, Pole, Adgrg6, Ampd3, Ube2fb, Rflnb, Bend6, Cdc123, Polk, Lancl3, Mrps18a,
Lrit1, Itgav, Nyap1, Ss18l1, Pdpn, Lrp2bp, Neu3, Gna15, Fam161b, Pet117, Atp1b3, H4c1, Hid1, Mrpl12, Hebp2, Natd1, Lemd1, Slc25a51, Wdr43, Rnf111, Herc1, Hpf1, Tex11, Sdhaf4, Onecut2,
Arhgap44, Josd1, Nsf, Scamp4, Rps27a, Ifih1, Nid2, Traj15, Rnf7l, Ipo8, Mecr, Tspear, Muc2, Hnrnpll, Snx25, Glt1d1, Fam236d, Aprt, Zfp423, Fads3, Prmt8, Htr3a, Lacc1, Lbhd1, Sult2a7,
Coro1a, Gm5475, Dmwd, Rexo4, Suox, Slc25a19, Drd4, Zfp518a, Calca, Mrps22, Slc19a1, Gm10406, Nck2, Tmem265, Ncoa2, Ucp1, Trim71, Macir, Srp9, Ift172, Sec61a2, H60b, Spaca3, Gps2, Capn7,
Xlr4a, Atp13a2, Tvp23b, Ssu2, Hs3st3a1, Atp6v1e1, Rassf5, Lamp5, Mrps5, Cmtm8, Mboat2, Fermt3, Gdpd3, Fpgt, Nkx2-5, Zfp639, Gprc5c, Tmem150a, Slc38a6, Kalrn, Garem2, Dhx58, Nr3c2, Sdk1, Dip2b,
Pdhb, Klf10, Fn1, Lsm5, Glipr2, Prkg2, Olfm3, Smim11, Ms4a6d, Gcn1, Slc25a53, Thap2, Rspo4, Mrm1, Nudt12, Rgl3, Mllt1, Begain, Zfp354a, Abitram, Ifitm7, Kcnh4, Snrpd3, Ubxn10, Tars3,
Upk1b, Flii, Atp8b3, Ndufc2, Fam219b, Tmem129, Mcm6, Psmb9, Stum, Fam3a, Acss2, Cnst, Ccdc148, Pfkp, Gtf3c1, Tnni2, Cbx5, Selplg, Gpank1, Ap4m1, Adamts3, Zgpat, Krcc1, Cnot10, Taok3,
Usp34, Il1r2, Eif2d, Csf2, Dpy30, Hexim2, Map4k3, Baz1b, Srrt, Tigd5, Myt1l, Dst, Dnah9, Coa5, Wdr27, Gna12, Rad54l, Ark2c, Pde10a, Cfap47, Pxmp4, Slain2, Mrtfb, Ptprr, Vps13d,
Ints14, Bod1, Nmbr, Sgca, Vps16, Papln, Tmem215, Stard9, Tmed5, Cd247, Slc12a8, Tstd2, Mtfr1l, Arfgap1, Plekha4, Armh4, Scg2, Otoa, Fkbp11, Rapgef1, Chchd4, Nin, Dus1l, Nup133, Entrep2,
Lingo2, Ogfrl1, Fes, Atp5if1, Ttyh1, Wscd1, Slc1a7, Myorg, Slco3a1, Hspa14, Ppp5c, Acap3, Lrp3, Aqp4, Zdhhc4, Adrb1, Gm11992, Cers2, Wfikkn2, Rabl3, Aacs, Sema3d, Ppm1e, Prelid3b, Cimip4,
Nfya, Itga8, Rabep1, Eef2kmt, Ccdc191, Atp8a2, Ric1, Sh3pxd2b, Zcchc8, Gdf1, Frg1, Cenpa, Siah3, Ift43, Prkar1a, Rwdd2a, Atf1, Mrps10, Rps3a1, Kantr, Eef1akmt4, Rbm45, Igf1, Nobox, Rab3gap2,
3110082J24Rik, Rabgap1l, Agrn, Trim14, Rbp4, Grsf1, Amigo3, Dnmt1, Pirt, Vil1, Ptpn20, Lrrc41, Ndufs2, Caprin1, Glt8d1, Fgf4, Ush1g, Gm10719, 4931422A03Rik, Med1, Gulo, Actn2, Sstr1, H2-M5, 9130213A22Rik,
Slc22a14, Gpr6, Pcdh19, Enox1, Dcaf17, Atoh1, Pcmt1, Eif4a3, Atoh7, Efhc2, Abcc6, Smad3, Pomgnt1, Gramd4, Dnajc11, Hmcn2, Trip10, Rnaseh1, Tent5c, Srsf3, Ptpn23, Ppie, Trip13, Ice2, Mast1,
Grm1, Vash1, Nt5m, Ccdc9b, Pir, Myzap, Epn1, Zfp61, Atp6ap2, Fdxacb1, Zfp709, Smc2, Cebpg, Selenoi, Kcnab2, Sez6, Ptpra, Nrp2, Adam19, Gdap2, Zmym2, Hmgxb3, Tafa5, Gdpd2, Kcnh1,
Knstrn, Hnrnpa1, Bcl7a, Sybu, Krt26, Med29, Rilp, Psma6, Fam114a2, Nr5a1, Adig, Lif, Atp5mc3, Prcc, Ppp2r2b, Sftpc, Tgif2, Ly6g6d, Isca1, Slc9a9, Lrp1, Slc22a16, Yipf3, Dimt1, Cbfa2t2,
Jam2, Bacc1, Rpa3, Nol10, Atxn7, Kdm1a, Magea14, Mettl14, Zcwpw1, Ipmk, Sestd1, Strbp, Neurog1, Ccny, Myh7, Mcat, 4930408O17Rik, Gpt2, Igsf10, Wasf3, Atp6v1e2, Fgf11, Phyh, Alkbh7, Gpt,
Prdx1, Ublcp1, Cmss1, Col1a1, Wdr45, Eda, Slc18a1, Septin12, Tnrc6c, Smim10l2a, Taf1d, Sacm1l, Chrm2, Zfp383, Smap1, Ppp4r2, Wnk3, Pla2g3, Tbx5, Prdm4, Lrrc32, Gad2, Col26a1, Tbxa2r, Gnpnat1,
Asap2, Mcrs1, Fam81a, Maf1, Col12a1, Otof, Traf6, Kank2, Sdf4, Pgf, Sclt1, Clmn, Utp15, Gm29394, Hemk1, Dmbx1, Bpnt2, Pik3c2b, Rc3h1, Blvrb, Pdcd2l, Pdcd5, Ift70b, Fkbp14, Mrps33,
Ddx41, Styx, Snupn, Tmem26, Chac1, Mrps6, Osr2, Prkn, Men1, Chrnb3, Abcd2, Eif2b2, Slc6a8, Acadsb, Ptpn13, Rhoj, Nkx3-1, Unc79, Ncaph, Prr15l, Tmem54, Zfp874b, Nanp, Atg16l1, Rnf38,
Pdia3, Zfp512b, Bbc3, Aldh2, Pecam1, Tyms, Pdzd2, Adck2, Slc25a36, Gm10549, Mmp21, Fam221a, Nbeal1, Uqcrc1, Stk32b, Tdrd6, Cmtm4, Ralgps1, Chka, Acp2, Cenpt, Ebf4, Rarb, Afap1l1, Etv2,
Fam120c, Nscme3l, Pinx1, Eno2, H2ac23, Acad8, Ece1, Dtx1, Ndufa1, Aldh9a1, Ccl22, Tespa1, Ing1, Haao, Ftl1, Ssna1, Map3k11, H2-Ab1, Myh9, Lrrc28, Bora, Man1a2, Vwa8, Abcc4, Zbtb42,
Chtf18, Immp1l, Nlrc3, Ccr7, Npdc1, Hs6st2, Sh3kbp1, Ofd1, Dner, Vwa3a, Kcnk3, Pou4f1, Cfd, Ttc16, Maskbp3, Gsk3b, Tmem238, Kcnh8, Zfr2, Mmp11, Tafa4, Cggbp1, Fkbp4, Rsf1, Asb3,
Idh3b, Frmd8, Lcat, Rbl1, Parp2, Pierce2, Gm26920, Adamtsl5, Peak1, Polr1c, Dgkg, Nup58, Fbxo41, Tead2, Dnajc4, Cds1, Adgra1, Hexim1, Psmb2, Ap5s1, Traf3ip3, Pxk, Madd, Ca14, Caml,
Rbbp8nl, Rnf25, Alox5, Gpr107, Hivep1, Tktl1, Mcoln2, Cdhr4, Rbbp7, Kcnq1, Bcl10, Ndufa5, Mtr, Zmym1, Acy3, Bmp8b, Unc5d, Ikzf4, Fam237b, Lpgat1, Kcnb2, Itpkc, Fahd2a, Sgpl1, Bahcc1,
Ptpn21, Megf10, Ciart, Vmn2r69, Hnrnph1, Trappc5, Itpr1, Mettl13, Chuk, Crlf1, Wdr31, Stk40, Cemip, Clybl, Kcna6, Dusp4, Dgkh, Tcl1b2, 1700013H16Rik, Lrrc24, Pitx3, Myl3, Plekha5, Slc25a35, Cimap3,
Ptpn11, Mpped2, Taf3, Fmr1, Tsga10ip, Dnmbp, Rras, Csnk2b, Psmb7, Ins2, Hif1a, Apoa1, Mmgt1, Cacng3, Smlr1, Commd3, Dcbld2, Cplane1, Dipk1b, Cdk13, Ca13, Htr7, Tbl1x, Vasp, Misp,
Gak, Psme2, Nle1, Tmem138, Sos1, Etnk1, Rhou, Sctr, P2ry6, Olig2, Pgap2, Ghrhr, Dtymk, Gpr171, Hdac1, Lhx6, Lrrc73, Picalm, Slc13a2, Tab2, Rhoa, Fads2, Dcdc2a, Eps8l2, Utp14b,
Zfp354b, Trappc14, Mrpl1, Ripk1, Elmod1, S100a1, Ift81, Zfp750, Ugp2, Usp47, Slc7a6os, Dusp12, Coq8b, Retreg3, Ankrd61, Capn6, Zfp963, Mertk, C730034F03Rik, Tusc3, Klhl15, Marchf4, Phf5a, Adgrl2, Cdh20,
Kcnq2, Igsf9b, Dock5, Chd7, Tmtc4, Cypt3, Hk1, Ube3c, Pip5k1a, Hivep3, Rpp30, Mepce, Brinp1, Pakap, Zfp758, L2hgdh, Il6st, Pabpc2, Rnf183, Rnf19b, Sorbs2, Emd, Mocs1, Eif3i, Srsf1,
Abhd16a, Cyp2d11, Snx19, Sirt1, Dhx9, Tcp1, Edil3, Btg1, Ube2e1, Cul2, Mrpl34, Usp51, Pitx2, Phyhipl, Litaf, Nfyb, Entpd2, Dusp15, Immt, Krt18, Wdr54, Nwd2, Edn3, Ankrd53, Kcna10
